# PMC4989457-13073 2016 339 MOESM9 ESM.xls-MITF SURVIVAL-Gene Id HUGO ID MITF

Organism: Homo sapiens
Source: Enrichr library Rummagene transcription factors
Set type: gene sets mined from supplementary tables of open-access papers
Resource: https://rummagene.com/

Genes (41):
- ADAM15 (ADAM metallopeptidase domain 15)
- AGO1 (argonaute RISC component 1)
- ARHGAP45 (Rho GTPase activating protein 45)
- ARHGEF10L (Rho guanine nucleotide exchange factor 10 like)
- ARHGEF6 (Rac/Cdc42 guanine nucleotide exchange factor 6)
- CCDC88B (coiled-coil and HOOK domain protein 88B)
- CD72 (CD72 molecule)
- CDK14 (cyclin dependent kinase 14)
- COL13A1 (collagen type XIII alpha 1 chain)
- CSF3R (colony stimulating factor 3 receptor)
- CTCFL (CCCTC-binding factor like)
- CYTH4 (cytohesin 4)
- EGFLAM (EGF like, fibronectin type III and laminin G domains)
- HAS3 (hyaluronan synthase 3)
- IKZF1 (IKAROS family zinc finger 1)
- IL2RG (interleukin 2 receptor subunit gamma)
- ITGB7 (integrin subunit beta 7)
- LILRA1 (leukocyte immunoglobulin like receptor A1)
- LILRA2 (leukocyte immunoglobulin like receptor A2)
- LILRA3 (leukocyte immunoglobulin like receptor A3)
- LILRA4 (leukocyte immunoglobulin like receptor A4)
- LILRA6 (leukocyte immunoglobulin like receptor A6)
- LILRB1 (leukocyte immunoglobulin like receptor B1)
- LILRB2 (leukocyte immunoglobulin like receptor B2)
- LILRB5 (leukocyte immunoglobulin like receptor B5)
- LYNX1 (Ly6/neurotoxin 1)
- LYNX1-SLURP2 (LYNX1-SLURP2 readthrough)
- LYPD5 (LY6/PLAUR domain containing 5)
- OSBP2 (oxysterol binding protein 2)
- PSD4 (pleckstrin and Sec7 domain containing 4)
- RASGEF1B (RasGEF domain family member 1B)
- RASGRP3 (RAS guanyl releasing protein 3)
- SIGLEC10 (sialic acid binding Ig like lectin 10)
- SIGLEC11 (sialic acid binding Ig like lectin 11)
- SIGLEC16 (sialic acid binding Ig like lectin 16 (gene/pseudogene))
- TBC1D10C (TBC1 domain family member 10C)
- TRAF1 (TNF receptor associated factor 1)
- WDR73 (WD repeat domain 73)
- ZAP70 (zeta chain of T cell receptor associated protein kinase 70)
- ZNF2 (zinc finger protein 2)
- ZNF385A (zinc finger protein 385A)

Study: PMC4989457
